Gene list: egg laying imipramine resistant WBPhenotype:0001340
Species: Caenorhabditis elegans
Database: WormEnrichr library Phenotypes WormBase 2018
Set type: genes associated with a phenotype

Genes (57):
C05D2.11 daf-4 egl-1 egl-10 egl-11 egl-12 egl-13 egl-14 egl-15 egl-17 egl-20 egl-21 egl-23 egl-24 egl-26 egl-27 egl-28 egl-30 egl-31 egl-32 egl-33 egl-34 egl-36 egl-37 egl-38
egl-4 egl-42 egl-43 egl-44 egl-45 egl-46 egl-47 egl-49 egl-5 egl-50 egl-6 egl-8 egl-9 her-1 hlh-3 let-60 lin-29 lin-7 paqr-2 sdc-1 sel-10 srf-4 srf-8 srf-9 syd-2
tra-2 unc-53 unc-54 unc-59 unc-70 unc-85 unc-86
